GO term: renal vesicle formation
Species: Rattus norvegicus
Database: Gene Ontology annotations
Description: The developmental process pertaining to the initial formation of the renal vesicle from condensed mesenchymal cells. The renal vesicle is the primordial structure of the nephron epithelium, and is formed by the condensation of mesenchymal cells.
Identifier: GO:0072033
Parent terms: is a anatomical structure formation involved in morphogenesis; part of renal vesicle morphogenesis
Child terms with annotated genes: metanephric renal vesicle formation (4)
Aspect: biological process
Evidence codes: ISO sequence orthology

Genes annotated directly (2):
- Ctnnb1 (catenin beta 1): acts upstream of or within, ISO
- Wnt4 (Wnt family member 4): acts upstream of or within, ISO

Further genes annotated to more specific terms (4):
- Sall1 (spalt-like transcription factor 1)
- Kif26b (kinesin family member 26B)
- Smo (smoothened, frizzled class receptor)
- Fmn1 (formin 1)
